# Adams-Oliver syndrome

Organism: Homo sapiens
Source: Alliance of Genome Resources disease annotations
Evidence codes: IAGP association of genotype and phenotype; IEA electronic annotation

A syndrome characterized by defects of the scalp (aplasia cutis congenita), abnormalities of the fingers, toes, arms and legs.

Associated genes (6):
- DOCK6 (dedicator of cytokinesis 6): implicated, IAGP; IAGP PMID:25824905
- EOGT (EGF domain specific O-linked N-acetylglucosamine transferase): implicated, IAGP
- DLL4 (delta like canonical Notch ligand 4): implicated, IAGP | implicated via orthology, IEA based on Dll4 (Mmu)
- RBPJ (recombination signal binding protein for immunoglobulin kappa J region): implicated via orthology, IEA based on Su(H) (Dme)
- ARHGAP31 (Rho GTPase activating protein 31): implicated, IAGP
- NOTCH1 (notch receptor 1): implicated, IAGP

Identifier: DOID:0060227
Synonyms: absence defect of limbs, scalp, and skull; AOS; aplasia cutis congenita, congenital heart defect, and frontonasal cysts; aplasia cutis congenita with terminal transverse limb defects; aplasia cutis of the scalp; congenital defect of skull and scalp
Parent terms: is a ectodermal dysplasia; is a syndrome; is a scalp dermatosis; is a Congenital Limb Deformities
Child terms with annotated genes: Adams-Oliver syndrome 3 (1)
